Organism: Saccharomyces cerevisiae
Source: YeastEnrichr library GO Biological Process 2018
Set type: genes annotated to a Gene Ontology biological process

Genes (30):
TAT1, YCT1, AVT3, ATR2, TAT2, NPR2, CAN1, MEP2, PUT4, COX19, ALR2, PMP3, ALR1, VBA5, YHC3, RHB1, KHA1, BSD2, AMF1, ATO2, ATO3, CSC1, MEP3, MEP1, HIP1,
ADY2, ATR1, AVT1, HOL1, MUP1

Set: cation transport (GO:0006812)
